# HUPT4

Organism: Homo sapiens
Source: Harmonizome dataset CCLE Cell Line Gene Expression Profiles
Set type: cell line
Association: gene-cell line associations by differential expression of gene across cell lines
Measurement: gene expression by microarray

High expression (201):
PNPLA2, TSG101, VILL, CMTM6, PLEKHA7, MACC1, PPP2R3A, ACAA1, TRAK1, GORASP1, CDIN1, CALHM3, RAB5A, PLAAT4, REN, PLAAT3, ZNF662, TMEM51, LOC100505478, CAST, ARHGAP23, CTDSPL, GTF2B, MVK, EPPIN,
ZDHHC13, ZNF365, PIK3IP1, VSIG2, PCMTD1, CA13, TMEM51-AS1, HEBP2, ITPRID2, YPEL3, ADGRF1, CLDN23, PKN2, PEG10, TMF1, USP6NL, SLC8B1, SLC22A14, ANXA11, AIG1, RARRES1, CAPN1, GOLGA4, BCKDHB, MYD88,
WFDC2, IRAK2, AMT, TNK2, UPK2, ST14, PIGV, DAB2IP, PDCD6IP, EPHX3, VPS29, UBC, SERINC2, ERMP1, CSH1, HOXA-AS3, TRIM29, NET1, UPK3B, SVIL, KRT13, SEBOX, WBP2, SNX14, KRABD1,
LXN, MUC4, RLIG1, TRAFD1, TRAF4, GNE, CHMP2B, VPS37B, TMCC3, TNFRSF21, CAPN12, XDH, ZER1, FAM201A, FOXC1, SPTSSB, LMBRD1, MARK2, NUP37, PNPLA8, SNCG, ARL6IP5, UNC13D, ADGRF4, POC1B,
CFAP68, PSCA, PPARG, ZNF33B, GSTK1, UBE2E1, LCE2B, B3GALT4, COG5, COXFA4L3, CASTOR3P, CMTM7, IL20RA, GPN3, PABPC3, UBA3, FUT3, VPS35, PEX7, TMBIM1, GSDMB, TECPR1, SH2D3A, DBNL, CLIP1,
SCYL2, TMEM9B, DTX4, SLC25A38, ADAM8, STEAP4, NCCRP1, SH3GLB2, NAT1, TAOK3, CHMP4B, LOC644794, STXBP2, ACSL5, BCAS1, KL, LINC01550, FABP4, WASHC3, ESPN, LY6E, RNF10, TTC22, GDPD3, HCAR1,
ACSF2, KRTAP3-2, ARHGAP27, RASSF7, CRELD1, TMEM139, ANKRD65, PRRG2, SFT2D1, PCYT2, AKTIP, CD109, MYO6, PHETA1, SLC44A4, SIGIRR, BHLHE41, SMR3A, PTK6, OSBPL1A, ARHGAP42, PXN, ORAI3, CAPS, DIRAS3,
SPIRE2, ARL14, LPCAT4, SPAG1, UBE2D1, ANXA1, DTX2P1-UPK3BP1-PMS2P11, CDC50B, SVOPL, SLC41A3, RNF149, PKP3, NECAB1, TNRC18, AQP5, OR14J1, MOB2, ARL8B, CD82, PRAMEF11, GALNT12, RPL30, CNKSR1, GRHL1, PTPN13,
OXNAD1

Low expression (184):
ATP5F1B, MYO1H, CAPN14, CCDC140, PUM3, GPR84, ZNF337, ZNF90, PIAS2, SERTAD2, SNAP47, ELP5, PLAA, UBFD1, NDUFS2, TSEN15, LOC100289098, RFX3, KIZ, TARS3, RAD21L1, METTL16, RNF115, RFK, FRZB,
LUC7L, TIPRL, CHTOP, TMEM225, LOC642852, ZFX, USP7, NANP, PSMB4, PLPPR4, XPR1, SLC26A2, PKDREJ, ANKRD33B, RPRD1A, NKAP, MDM4, ACBD6, DECR2, FLYWCH2, HTR2B, ADAR, TNRC6A, SMARCA2, IFT74,
KCNA2, POGZ, EEIG2, ZNF281, NAA60, GPCPD1, RUBCNL, ZNF200, ST3GAL2, LYG1, SH3GL1P2, S1PR1, SHANK3, CAAP1, BICRA, SEMA4F, LINC00339, PEAK1, TBCE, MSN, LIX1, LOC100507634, RBBP5, ABL1, CHD1L,
HIP1, LINC00477, SLC25A44, DUSP19, PHF21A, NLGN4Y, VPS16, CCDC136, AGO3, TBC1D7, UBE2G1, INTS3, PLEKHG4, LOC100506713, SLC25A5, SRSF7, R3HDM1, NXT1, ZNF174, LPGAT1, ADAMDEC1, ITGB1BP2, RNF187, AUTS2, SPATS2,
CLDND2, CNST, DENND5B, MORC2, PAQR3, OCLM, DSTYK, LOH12CR2, NAXE, B3GNT1, FOXN3, XXYLT1, SNAP91, S1PR3, C9orf72, ZNF397, BRWD3, HNRNPU, KAT14, PSMD1, NKX2-2, NUBP2, UBN1, LOC728613, ZBED1,
KCNK9, ZNF232, LINC02878, LOC100506858, MICAL3, DDX25, TEX44, ZMAT1, OBP2B, ZNF135, TEX12, PAK1, ZDHHC1, ABCC1, GSPT2, DBIL5P, SMC1A, FAM66C, DENND4B, LTB4R, PCDHB8, USP51, TAF1, TTPA, LPCAT1,
ZMYM3, NFYA, CXCR2, LOC100130548, MRPL24, ZC3H11A, POP1, BCOR, YJEFN3, PREPL, TEX19, SAMD3, RPE65, LAS1L, RAB29, ABCC4, PXK, KLHL20, GNL3L, CRB2, ENPP1, ARGLU1-DT, DNAJA3, CDC73, NAA38,
NPW, SEC61A2, PRPS1, CXCL11, NHLH1, SLC23A2, METTL22, AHCTF1, CEMP1
